Organism: Mus musculus
Source: miEAA, GO Annotations indirect mature

microRNAs (8):
mmu-miR-5110 mmu-miR-3473c mmu-miR-186-5p mmu-miR-5124a mmu-miR-694 mmu-miR-362-5p mmu-miR-540-5p mmu-miR-764-3p

microRNA set: sulfate transmembrane transporter activity (GO:0015116)
